Organism: Homo sapiens
Source: ChEA3 tissue library, lung
Content: genes co-expressed with the factor in samples of this tissue

Co-expressed genes (300):
CFAP43, CFAP91, ZBBX, CFAP70, CDHR3, SPAG17, CCDC146, ERICH3, CFAP44, DNAH6, PZP, TTC21A, CFAP65, DNAI1, DRC3, VWA3A, DNAH10, CCDC17, C11orf16, DNAAF1, MAP3K19, GAS2L2, DLEC1, SERPINI2, CFAP52,
FAM216B, DNAH12, RSPH4A, SAXO2, SPAG8, ECT2L, RSPH1, DRC1, CFAP73, TEKT1, MS4A8, LRRC71, ODAD2, VWA3B, PLEKHS1, TMEM232, C6orf118, ADGB, DNAI2, TEKT2, CAPS, HYDIN, PRR29, FOXJ1, LRRC46,
SPAG6, CCDC78, CIMAP3, NSUN7, C7orf57, CIBAR2, DNAH9, CIMIP2B, PLEKHG7, UBXN10, RP11-467J12.4, DYNLT5, CCDC39, NEK10, CFAP57, LDLRAD1, RABL2A, WDR49, DCDC2B, DNAH3, SPATA18, MARCHF10, STOML3, CCDC191, CFAP58,
DTHD1, DNALI1, LRRC23, C1orf87, MAPK15, CFAP45, CIMIP1, CFAP61, LRRIQ1, CR392000.1, CFAP90, WDR38, FHAD1, CFAP276, CROCC2, DNAI7, DNAH7, TSPAN19, LRRC10B, RIBC1, CFAP53, CFAP47, CAPSL, CCDC40, RP1,
OMG, SNTN, CFAP157, FRMPD2, TSNAXIP1, HSPD1P21, ARMC3, CNGA4, FANK1, APOBEC4, TMEM231, RSPH10B, TPPP3, DNAJA4, MROH9, ALOX15, DNAH1, ARMC2, CFAP46, SAXO4, CLXN, ODAD1, CDHR4, CHST9, CFAP77,
NEK11, CCDC187, SPATS1, IFT172, NHLRC4, MAP6, SPEF1, CFAP100, NWD1, ANKRD66, SCGB1A1, FAM8A4P, DRC5, RAB36, MDH1B, ODAD4, MORN5, PTPRT, CCDC33, LRGUK, TTLL9, CFAP126, CROCC, GPR162, WFDC6,
TSGA10, PACRG, C22orf15, BEST4, WDR19, CFAP263, LRRC18, SPEF2, DNAH5, ODAD3, AKAP14, DRC9, DNAI3, ZMYND10, CFAP206, KNDC1, DRC2, CCDC74B, DYNLRB2, CD164L2, SLC44A4, EPPIN-WFDC6, DZIP1L, SPMIP6, DNAAF3,
DYDC2, IQUB, SPATA6, ECRG4, CFAP210, AK7, STOX1, DNAH2, GSTA2, NME9, CCDC88C, CCDC181, FABP6, CIMAP1B, LCA5, CFAP144, TEX26, TSPAN1, ROPN1L, GSTA1, CCDC60, CYP4X1, BPIFB1, KIF19, RFX2,
EFHB, NME5, CRACDL, DRC7, HIPK1, CYP2F1, NEK5, HOATZ, BBOF1, CABCOCO1, TSPOAP1, CCDC170, RP11-129G17.2, CCP110, RP4-735N21.1, FYB2, CFAP119, CEP126, RP11-409C19.2, DENND6B, LOC102723475, LZTFL1, TMEM67, MAT1A, SEC14L3,
MAPK10, CYP2A13, OSCP1, LRRC4, DZIP3, ZNF440, TTLL10, TMEM190, TXLNB, TUBA4B, CNTRL, P4HTM, SLFN13, AK8, LYPD2, ATP12A, RP11-331H2.4, ABCA5, MUC15, DEGS2, TP73, CCDC74A, CCDC81, DRC12, CCDC190,
ZNF474, RP3-382I10.3, AC026348.1, DNAJB13, IFT140, CDS1, DNAH11, CFAP99, TTC16, SLPI, ANAPC4, VNN3P, AGBL2, ANKMY1, STK36, RGS22, EFHC1, GIPR, FLACC1, AK9, CFAP221, CES4A, MNS1, GOLGA2P5, C6,
USP43, RP3-461P17.6, DUXAP1, IFT27, KATNIP, PHC1, RP11-1396O13.1, PRR18, TCP11X2, GNA14, RSPH10B2, FAM81B, CATSPERD, RPGR, ZFP3, USP2, EFCAB10, TEKT4, PROM1, DYNLT4, ARMH1, WDR93, PLXNB1, NEIL1, RP11-723O4.6

Transcription factor: RFX3 (regulatory factor X3)
